Organism: Candida albicans SC5314
Source: Gene Ontology annotations
Aspect: molecular function
Evidence codes: IDA direct assay

Genes annotated directly (1):
- ERG11: enables, IDA PMID:7864896; IDA PMID:10537192; IDA PMID:15314102; IDA PMID:8647850; 2 more

GO term: sterol 14-demethylase activity
Catalysis of the reaction: a 14alpha-methyl steroid + 3 O2 + 3 reduced [NADPH-hemoprotein reductase] = a delta14 steroid + formate + 4 H+ + 4 H2O + 3 oxidized [NADPH-hemoprotein reductase].
Identifier: GO:0008398
Parent terms: is a oxidoreductase activity, acting on paired donors, with incorporation or reduction of molecular oxygen, reduced flavin or flavoprotein as one donor, and incorporation of one atom of oxygen; is a demethylase activity
